quinol-cytochrome-c reductase activity
Candida parapsilosis CDC317, Gene Ontology annotations

Enables the transfer of a solute or solutes from one side of a membrane to the other according to the reaction: a quinol + 2 Fe(III)-cytochrome c = a quinone + 2 Fe(II)-cytochrome c + 2 H+(out).

Identifier: GO:0008121
Parent terms: is a electron transfer activity; is a proton transmembrane transporter activity; is a oxidoreduction-driven active transmembrane transporter activity; is a oxidoreductase activity, acting on diphenols and related substances as donors; is a active monoatomic ion transmembrane transporter activity
Aspect: molecular function
Evidence codes: IEA electronic annotation

Genes annotated directly (1):
- cytb (apocytochrome b;putative RNA maturase): enables, IEA
